Organism: Mus musculus
Source: miEAA, GO Annotations indirect mature

microRNAs (1):
mmu-miR-17-5p

microRNA set: mitochondrial tRNA 3'-end processing (GO:1990180)
